Organism: Drosophila melanogaster
Source: Alliance of Genome Resources disease annotations
Evidence codes: IEA electronic annotation

Associated genes (1):
- Rim2 (Replication in mitochondria 2): implicated via orthology, IEA based on RIM2 (Sce), SLC25A36 (Hsa)

Disease: familial hyperinsulinemic hypoglycemia 8
A hyperinsulinemic hypoglycemia characterized by protein-related hypoglycemia and persistent mild hyperammonemia and that has material basis in homozygous mutation in the SLC25A36 gene on chromosome 3q23.
Identifier: DOID:0081328
Synonyms: HHF8
Parent terms: is a autosomal recessive disease; is a hyperinsulinemic hypoglycemia
